Asphyxia neonatorum
Homo sapiens, Enrichr library Rare Diseases AutoRIF ARCHS4 Predictions

Set type: genes associated with a disease
Resource: https://amp.pharm.mssm.edu/geneshot/

Genes (200):
ABCD1, ABHD12, ACADVL, ACP2, ACSL1, ACSM5, AGPAT3, AGT, ALDH4A1, AMBP, AMPD3, ANAPC2, ANXA11, AP5Z1, APH1A, APOC1, APOC4-APOC2, APOE, APOH, ARAP1, ARHGAP31, ARHGEF10L, ARHGEF11, ARHGEF2, ARL8A,
ASGR2, ATRN, ATXN7L3, BCL3, C1QA, C1QC, C2, C3, C4A, CAPNS1, CD14, CD163, CD68, CD81, CEBPB, CERS2, CFB, CHMP4B, CLCN7, CLPTM1, CPB2, CREG1, CTDSP1, CTSA, CTSB,
CTSD, CTSZ, CYP27A1, DNAJB2, DNAJC5, DNM2, DPP7, EHBP1L1, EHD1, EMILIN2, ENG, EPHX1, FAM20C, FCGRT, FLII, FTL, FURIN, GAA, GAK, GJB1, GLUD1, GNAI2, GNB2, GPR84, GRAMD1A,
GRAMD4, GRINA, GRN, H6PD, HEXB, HPR, HS1BP3, ICAM1, IER3, IL13RA1, INF2, ISY1-RAB43, ITIH1, KHNYN, LAMP1, LILRB4, LRP1, LRP10, MAFG, MAN2B1, MAP2K3, MAPKAPK2, MAT1A, METRNL, MGAT1,
MGAT4B, MGLL, MINK1, MMP19, MOB3C, MOGS, MST1, MYO9B, NAGLU, NAPA, NFE2L1, NFKB2, NINJ1, NUCB1, OGFR, OSGIN1, P4HB, PACSIN2, PAH, PC, PDXK, PFKFB3, PIM3, PLAUR, PLEKHM2,
PLEKHO2, PLXND1, PNPLA6, POR, PPARD, PPP1R12C, PPP6R2, PROC, PSAP, PXDC1, RAB20, RAB35, RAB5C, RAB7B, RALGDS, RAPGEF1, RASSF4, RELB, RNF19B, RNH1, RRBP1, RUSF1, RXRA, SBNO2, SDF4,
SEC61A1, SELENOP, SERPINA1, SERPINF2, SIGLEC1, SIRPA, SLC15A3, SLC16A3, SLC38A10, SLC66A2, SLCO2B1, SPHK1, SPSB1, SQOR, SQSTM1, SRC, STAB1, STEAP3, STK40, TAOK2, TBC1D2B, TBC1D9B, TCIRG1, TFE3, TGOLN2,
TICAM1, TJP2, TMBIM1, TMEM127, TMEM259, TMEM63B, TNFRSF1A, TNIP1, TNS3, TOLLIP, TOM1, TPCN1, TPP1, TRIM25, TRIP10, TSPAN4, TYMP, UNC93B1, UPF1, USF2, WBP2, WDR81, ZC3H12A, ZDHHC5, ZSWIM8
